Disease: hypomyelinating leukodystrophy 23
Species: Danio rerio
Database: Alliance of Genome Resources disease annotations
Description: A hypomyelinating leukodystrophy characterized by ataxia, deafness, liver dysfunction, and dilated cardiomyopathy that has material basis in homozygous mutation in the RNF220 gene on chromosome 1p34. This disease results in death in the first or second decade of life.
Identifier: DOID:0070397
Synonyms: HLD23; Hypomyelinating Leukodystrophy 23 with Ataxia, Deafness, Liver Dysfunction, and Dilated Cardiomyopathy
Parent terms: is a autosomal recessive disease; is a hypomyelinating leukodystrophy
Evidence codes: IEA electronic annotation

Associated genes (2):
- rnf220a (ring finger protein 220a): implicated via orthology, IEA based on RNF220 (Hsa), Rnf220 (Dme)
- rnf220b (ring finger protein 220b): implicated via orthology, IEA based on RNF220 (Hsa), Rnf220 (Dme)
